# Moma, Nose

Organism: Homo sapiens
Source: singleCellBase
Tissue: Nose

Markers, PMID 33361824 (3):
CXCL10 IFIT1 IFIT3

Papers: Hypertension delays viral clearance and exacerbates airway hyperinflammation in patients with COVID-23
